# inclusion body

Organism: Gallus gallus
Source: Gene Ontology annotations
Aspect: cellular component
Evidence codes: IEA electronic annotation

A discrete intracellular part formed of aggregated molecules such as proteins or other biopolymers.

Genes annotated directly: located in, IEA (6):
- SNCB (synuclein beta)
- HTT (huntingtin)
- BAG5 (BAG cochaperone 5)
- SQSTM1 (sequestosome 1)
- AGL (amylo-alpha-1, 6-glucosidase, 4-alpha-glucanotransferase)
- WDFY3 (WD repeat and FYVE domain containing 3)

Further genes annotated to more specific terms (24):
PSEN1 LRRK2 ATXN1 GPX1 ATF4 UBQLN1 NUP153 TPR NEFH ARIH1 RAD18 STUB1 PARK2 HERPUD1 FBXO7 NUB1 TRIM37 EPS15 NUP98 RNF32 NBN SLF1 CLU PICALM

Identifier: GO:0016234
Parent terms: is a intracellular anatomical structure
Child terms with annotated genes: aggresome (7); nuclear inclusion body (8); glial cytoplasmic inclusion (1); Lewy body (7); neurofibrillary tangle (3)
